Gene set: PMC3500769-srep00875-s3.xls-SP1-Time 24 SP1
Species: Homo sapiens
Database: Enrichr library Rummagene transcription factors
Study: PMC3500769
Set type: gene sets mined from supplementary tables of open-access papers
Resource: https://rummagene.com/

Genes (57):
- RAB22A (RAB22A, member RAS oncogene family)
- VAV3 (vav guanine nucleotide exchange factor 3)
- PRMT6 (protein arginine methyltransferase 6)
- STX16 (syntaxin 16)
- HIPK1 (homeodomain interacting protein kinase 1)
- AMPD1 (adenosine monophosphate deaminase 1)
- ZNF217 (zinc finger protein 217)
- SYT6 (synaptotagmin 6)
- CA4 (carbonic anhydrase 4)
- SULF2 (sulfatase 2)
- PDE3A (phosphodiesterase 3A)
- BRIP1 (BRCA1 interacting DNA helicase 1)
- INTS2 (integrator complex subunit 2)
- ARFGEF2 (ARF guanine nucleotide exchange factor 2)
- PPM1D (protein phosphatase, Mg2+/Mn2+ dependent 1D)
- BCAS1 (brain enriched myelin associated protein 1)
- NTNG1 (netrin G1)
- USP6 (ubiquitin specific peptidase 6)
- USP32 (ubiquitin specific peptidase 32)
- PMEPA1 (prostate transmembrane protein, androgen induced 1)
- PREX1 (phosphatidylinositol-3,4,5-trisphosphate dependent Rac exchange factor 1)
- PARD6B (par-6 family cell polarity regulator beta)
- SLC25A44 (solute carrier family 25 member 44)
- PFDN4 (prefoldin subunit 4)
- CYP24A1 (cytochrome P450 family 24 subfamily A member 1)
- TBX4 (T-box transcription factor 4)
- CASQ2 (calsequestrin 2)
- BCAS2 (BCAS2 pre-mRNA processing factor)
- SLC25A24 (solute carrier family 25 member 24)
- CHCT1 (CHD1 helical C-terminal domain containing 1)
- PDE4DIP (phosphodiesterase 4D interacting protein)
- PPM1E (protein phosphatase, Mg2+/Mn2+ dependent 1E)
- TEX14 (testis expressed 14, intercellular bridge forming factor)
- ZMYND8 (zinc finger MYND-type containing 8)
- VMP1 (vacuole membrane protein 1)
- TRIM33 (tripartite motif containing 33)
- MED13 (mediator complex subunit 13)
- BMP7 (bone morphogenetic protein 7)
- TBX2 (T-box transcription factor 2)
- VAPB (VAMP associated protein B and C)
- SEC22B (SEC22 homolog B, vesicle trafficking protein)
- APPBP2 (amyloid beta precursor protein binding protein 2)
- SLC27A2 (solute carrier family 27 member 2)
- TUBD1 (tubulin delta 1)
- RAD51C (RAD51 paralog C)
- TRIM37 (tripartite motif containing 37)
- BCAS3 (BCAS3 microtubule associated cell migration factor)
- SKA2 (spindle and kinetochore associated complex subunit 2)
- DOK5 (docking protein 5)
- EYA2 (EYA transcriptional coactivator and phosphatase 2)
- SYCP1 (synaptonemal complex protein 1)
- NLE1 (notchless homolog 1)
- NCOA3 (nuclear receptor coactivator 3)
- HEATR6 (HEAT repeat containing 6)
- PTPRT (protein tyrosine phosphatase receptor type T)
- SIKE1 (suppressor of IKBKE 1)
- FOXA1 (forkhead box A1)
